# Defective C1GALT1C1 Causes TNPS R-HSA-5083632

Organism: Homo sapiens
Source: Enrichr library Reactome 2022
Set type: genes taking part in a curated pathway
Resource: https://reactome.org/download-data

Genes (19):
- C1GALT1 (core 1 synthase, glycoprotein-N-acetylgalactosamine 3-beta-galactosyltransferase 1)
- C1GALT1C1 (C1GALT1 specific chaperone 1)
- MUC1 (mucin 1, cell surface associated)
- MUC12 (mucin 12, cell surface associated)
- MUC13 (mucin 13, cell surface associated)
- MUC15 (mucin 15, cell surface associated)
- MUC16 (mucin 16, cell surface associated)
- MUC17 (mucin 17, cell surface associated)
- MUC19 (mucin 19, oligomeric (gene/pseudogene))
- MUC2 (mucin 2, oligomeric mucus/gel-forming)
- MUC20 (mucin 20, cell surface associated)
- MUC21 (mucin 21, cell surface associated)
- MUC3B (mucin 3B, cell surface associated)
- MUC4 (mucin 4, cell surface associated)
- MUC5AC (mucin 5AC, oligomeric mucus/gel-forming)
- MUC5B (mucin 5B, oligomeric mucus/gel-forming)
- MUC6 (mucin 6, oligomeric mucus/gel-forming (gene/pseudogene))
- MUC7 (mucin 7, secreted)
- MUCL1 (mucin like 1)
